GO term: DNA catabolic process
Species: Aspergillus nidulans FGSC A4
Database: Gene Ontology annotations
Description: The cellular DNA metabolic process resulting in the breakdown of DNA, deoxyribonucleic acid, one of the two main types of nucleic acid, consisting of a long unbranched macromolecule formed from one or two strands of linked deoxyribonucleotides, the 3'-phosphate group of each constituent deoxyribonucleotide being joined in 3',5'-phosphodiester linkage to the 5'-hydroxyl group of the deoxyribose moiety of the next one.
Identifier: GO:0006308
Synonyms: DNA breakdown; DNA catabolism; DNA degradation
Parent terms: is a DNA metabolic process; is a nucleic acid catabolic process
Child terms with annotated genes: apoptotic DNA fragmentation (1)
Aspect: biological process
Evidence codes: IEA electronic annotation

Genes annotated directly (1):
- mus81: involved in, IEA

Further genes annotated to more specific terms (1):
- ANIA_02185 (ribonuclease)
